Organism: Homo sapiens
Source: Harmonizome dataset CTD Gene-Disease Associations
Set type: disease
Association: gene-disease associations by manual literature curation
Measurement: association by literature curation

Genes (7):
MCL1, BAX, RB1, H2AX, PARP1, BIRC5, CCNB1

Set: Lymphoma, T-Cell, Cutaneous
Link: http://ctdbase.org/detail.go?type=disease&acc=MESH:D016410
